Organism: Homo sapiens
Source: Enrichr library DisGeNET
Set type: genes associated with a disease
Resource: https://www.disgenet.org

Genes (9):
ADORA1, DMD, ADRB1, ADORA2A, GAA, TNF, ALDH2, EDN1, NPPB

Set: Ventricular Dysfunction
